Organism: Homo sapiens
Source: Harmonizome dataset HMDB Metabolites of Enzymes
Set type: metabolite
Association: protein-metabolite associations by manual literature curation
Measurement: association by literature curation

Genes (9):
- ABCB11 (ATP binding cassette subfamily B member 11)
- ABCC3 (ATP binding cassette subfamily C member 3)
- FABP6 (fatty acid binding protein 6)
- SLC10A1 (solute carrier family 10 member 1)
- SLC10A2 (solute carrier family 10 member 2)
- SLCO1A2 (solute carrier organic anion transporter family member 1A2)
- SLCO1B1 (solute carrier organic anion transporter family member 1B1)
- SLCO1B3 (solute carrier organic anion transporter family member 1B3)
- SLCO4A1 (solute carrier organic anion transporter family member 4A1)

Set: 3a,12b-Dihydroxy-5b-cholanoic acid
Link: http://www.hmdb.ca/metabolites/HMDB00411
